Structure: gut lumen
Species: Mus musculus
Database: Alliance of Genome Resources curated wild-type expression
Identifier: EMAPA:32908
Parent terms: part of gut
Child terms with annotated genes: hindgut lumen (1)
Aspect: anatomical structure

Genes expressed here (3):
- Dpyd (dihydropyrimidine dehydrogenase): (TS23, RNA in situ) PMID:21267068
- Fap (fibroblast activation protein): (TS23, RNA in situ) PMID:21267068
- Nxpe2 (neurexophilin and PC-esterase domain family, member 2): (TS23, RNA in situ) PMID:21267068

Further genes annotated to more specific terms (1):
- Serpina1c (serine (or cysteine) peptidase inhibitor, clade A, member 1C)
